# VRK1 (VRK serine/threonine kinase 1)

Organism: Homo sapiens
Source: KEA3, PhosphoSitePlus 2021 library
Content: substrates from PhosphoSitePlus

Substrates (9):
TP53, NR1I2, COIL, H2AC17, VRK1, BANF1, ATF2, H3C1, JUN
